GO Biological Process 2018
Organism: Drosophila melanogaster
Source: FlyEnrichr
Each entry lists genes annotated to a Gene Ontology biological process.

Tollo, Gbeta13F, smog, Toll-6, Ggamma1, cta, 18w, CG43324 (convergent extension (GO:0060026))
Tollo, otk, Toll-6, baz, Abl, 18w, otk2 (axis elongation (GO:0003401))
CrebB, Pka-R1, mnb, sNPF-R, Sirt1, Galphas, 5-HT2A, foxo (positive regulation of feeding behavior (GO:2000253))
5-HT7, Nrg, Ilp5, Ilp2, Ilp3, Lnk, shep, InR (female mating behavior (GO:0060180))
REG, CtsL1, Oamb, CtsL2, 7B2, hbs, CtsK1, CtsK2 (positive regulation of peptidase activity (GO:0010952))
ACC, mdy, FASN1, Gnpat, Lpin, mino (triglyceride biosynthetic process (GO:0019432))
ACC, FASN2, FASN1, Dop1R1, PICK1, DopEcR, Glys (cellular response to sucrose stimulus (GO:0071329))
spn-E, AGO2, AGO1, Dcr-2, aub (targeting of mRNA for destruction involved in RNA interference (GO:0030423))
Apc2, AGO2, sqh, Cp190, l(3)mbt, faf, Rok (syncytial nuclear migration (GO:0035190))
SoYb, AGO2, fs(1)Yb, BoYb, vret (negative regulation of transposition, RNA-mediated (GO:0010526))
spn-E, Polr2G, pum, AGO3, CG13928, aub, smg, piwi (positive regulation of nuclear-transcribed mRNA poly(A) tail shortening (GO:0060213))
chic, Cdc42, SelR, CG11436, tsr, ALiX, Gel (actin filament polymerization (GO:0030041))
Rab11, Rab35, Rab7, Rab27, ALiX, Hrs (exosomal secretion (GO:1990182))
mad2, Mps1, ALiX, chico, InR, Mgtor, piwi (male germ-line stem cell asymmetric division (GO:0048133))
AMPKalpha, Lsd-2, SNF4Agamma, Fitm, sturkopf (sequestering of triglyceride (GO:0030730))
Galphao, Arc1, AMPKalpha, Hsp27, SNF4Agamma, to, trsn (behavioral response to starvation (GO:0042595))
Aldh, Adh, AOX3, CrzR, Crz (acetaldehyde metabolic process (GO:0006117))
Pi4KIIalpha, Tango1, Arl1, Chc, AP-1mu, AP-1gamma (secretory granule organization (GO:0033363))
alphaSnap, RN-tre, AP-2alpha, CG33298 (Xport-A)
Syx5, Ctr1A, ATP7, Ctr1B, Atox1 (cellular copper ion homeostasis (GO:0006878))
ATP8A, CG31729, CG4301, CG9981, CG33298, ATP8B (phospholipid translocation (GO:0045332))
fh, ATPsynD, Hsc70-5, sesB, Dref (regulation of mitochondrial membrane potential (GO:0051881))
COX5BL, ATPsynO, Cyt-c1L, COX5B, Cyt-c1 (mitochondrial ATP synthesis coupled proton transport (GO:0042776))
dpp, abd-A, cad, ci, Abd-B, en, wg, hh (genital disc anterior/posterior pattern formation (GO:0035224))
shg, abd-A, Abd-B, tin, ftz, htl, foi, hh (gonadal mesoderm development (GO:0007506))
dpp, Abd-B, shn, tsh, Med, Mad, put, tkv (negative regulation of salivary gland boundary specification (GO:0045705))
PI31, Abd-B, tj, salr, nclb, salm, eya, Sox100B (male gonad development (GO:0008584))
ken, Abd-B, salr, salm, br (male genitalia development (GO:0030539))
ken, Abd-B, en, dsx, lz (female genitalia development (GO:0030540))
otk, Abd-B, en, dsx, lz, ix, otk2, slpr (imaginal disc-derived female genitalia development (GO:0007486))
fkh, Abd-B, tin, exex, dimm, da (neuroendocrine cell differentiation (GO:0061101))
tsr, Mtl, Abi, Rac1, SH3PX1, Rac2, Unc-115a (lamellipodium assembly (GO:0030032))
pira, velo, Abi, Sumo, Ulp1 (central nervous system neuron axonogenesis (GO:0021955))
CadN2, SCAR, Abi, CadN, RhoGAP100F, Ptpmeg, Dscam1 (axon extension involved in axon guidance (GO:0048846))
Cyfip, Abi, spoon, Lar, kug (centripetally migrating follicle cell migration (GO:0060269))
RhoGEF4, Fhos, Abi, CG43658, Rok (positive regulation of stress fiber assembly (GO:0051496))
SCAR, Abl, robo2, sli, Hem, CG45105 (neuron migration (GO:0001764))
rut, Ac13E, Ac3, CG43373, Ac78C (cAMP biosynthetic process (GO:0006171))
CG8726, Acf, Snx16, Slob, CG13551 (regulation of ATPase activity (GO:0043462))
spn-E, tsu, RnpS1, mago, Acn, piwi (negative regulation of transposition, DNA-mediated (GO:0000335))
